Organism: Caenorhabditis elegans
Source: Gene Ontology annotations
Aspect: molecular function
Further genes annotated only to more specific terms: 360
Evidence codes: IBA biological aspect of ancestor; IEA electronic annotation

Genes annotated directly (1):
- sec-11: enables, IEA; IBA

Genes annotated directly: enables, IEA (28):
clp-6, try-10, clp-8, clp-7, clp-9, rpn-11, try-7, try-1, csn-6, try-15, VB0395L.1, try-4, F37A4.5, rpn-8, prp-8, clp-2, try-3, F36D4.5, try-9, csn-5, eif-3.H, dpf-7, lgmn-1, try-6, immp-2,
eif-3.F, pigk-1, fce-1

Genes annotated directly: enables, IBA (17):
M04C9.1 T13B5.9 lonp-2 lap-2 K12C11.1 F16H6.4 Y43F4A.1 M04C9.3 F16H6.7 pes-9 lact-9 F35F10.6 Y71H2AM.11 lap-1 M04C9.2 W04E12.7 F35F10.7

GO term: peptidase activity
Catalysis of the hydrolysis of a peptide bond. A peptide bond is a covalent bond formed when the carbon atom from the carboxyl group of one amino acid shares electrons with the nitrogen atom from the amino group of a second amino acid.
Identifier: GO:0008233
Synonyms: hydrolase, acting on peptide bonds; peptide hydrolase activity; protease activity
Parent terms: is a hydrolase activity; is a catalytic activity, acting on a protein
Child terms with annotated genes: endopeptidase activity (268); ATP-dependent peptidase activity (12); cysteine-type peptidase activity (129); serine-type peptidase activity (63); metallopeptidase activity (159); exopeptidase activity (70); omega peptidase activity (8); ubiquitin-like protein peptidase activity (48); aspartic-type peptidase activity (27); threonine-type peptidase activity (10)
